C1S (Homo sapiens): relations recorded in curated interaction databases

C1S interacts with C1QA (BioGRID/HPRD) [PMID 10878362]; C1R (IntAct/BioGRID/HPRD) [PMID 2372546, 2387866, 10092586, 10878362, 12645945, 12788922 and 3 more]; C3 (HPRD) [PMID 12645945]; CCDC6 (IntAct/BioGRID) [PMID 28514442, 33961781]; CREB3 (IntAct) [PMID 25910212]; FN1 (BioGRID) [PMID 23750785]; HNF1A (BIND) [PMID 14988562]; HNF4A (BIND) [PMID 14988562]; ONECUT1 (BIND) [PMID 14988562]; PKNOX1 (IntAct) [PMID 35914814]; PPP4R1 (IntAct/BioGRID) [PMID 28514442, 33961781]; PTX3 (HPRD) [PMID 12645945]; REEP4 (IntAct/BioGRID) [PMID 32296183]; SERPING1 (IntAct/BioGRID/HPRD) [PMID 6604523, 25359215]; VKORC1 (BioGRID) [PMID 21103663].